Organism: Homo sapiens
Source: TFLink, small- and large-scale evidence (part 3 of 4)

Targets, continued:
MRPS18A, MRPS18B, MRPS18C, MRPS2, MRPS21, MRPS22, MRPS23, MRPS24, MRPS25, MRPS26, MRPS27, MRPS28, MRPS30, MRPS31, MRPS33, MRPS34, MRPS35, MRPS6, MRPS7, MRPS9, MRRF, MRS2, MRTFA, MRTFB, MRTO4,
MS4A15, MS4A6A, MS4A8, MSANTD2, MSANTD3, MSANTD4, MSC, MSH2, MSH3, MSH5, MSH6, MSI2, MSL1, MSL2, MSL3, MSLN, MSMO1, MSMP, MSR1, MSRB1, MSRB2, MSRB3, MST1, MST1R, MSTO1,
MSX1, MSX2, MT-ATP6, MT-ATP8, MT-CO1, MT-CO2, MT-CO3, MT-CYB, MT-ND2, MT-ND3, MT-ND4, MT-ND4L, MT1E, MT1F, MT1X, MT2A, MTA1, MTA2, MTA3, MTAP, MTARC1, MTARC2, MTBP, MTCH1, MTCH2,
MTCL2, MTDH, MTERF1, MTERF2, MTERF3, MTERF4, MTF1, MTF2, MTFMT, MTFP1, MTFR1, MTFR1L, MTFR2, MTG1, MTG2, MTHFD1, MTHFD1L, MTHFD2, MTHFD2L, MTHFR, MTHFS, MTIF2, MTIF3, MTM1, MTMR10,
MTMR11, MTMR12, MTMR14, MTMR2, MTMR3, MTMR4, MTMR6, MTMR7, MTMR9, MTNAP1, MTO1, MTOR, MTPAP, MTPN, MTR, MTRES1, MTREX, MTRF1, MTRF1L, MTRFR, MTRR, MTSS2, MTTP, MTUS1, MTX1,
MTX2, MTX3, MUC1, MUC12, MUC13, MUC19, MUC20, MUC3A, MUC4, MUC5AC, MUL1, MUS81, MUTYH, MVB12A, MVB12B, MVD, MVK, MVP, MX1, MX2, MXD1, MXD3, MXD4, MXI1, MXRA7,
MXRA8, MYADM, MYBBP1A, MYBL1, MYBL2, MYBPC1, MYBPC2, MYBPHL, MYC, MYCBP, MYCBP2, MYCL, MYD88, MYDGF, MYEF2, MYEOV, MYG1, MYH7B, MYH9, MYL10, MYL11, MYL12A, MYL12B, MYL4, MYL5,
MYL6, MYL6B, MYLIP, MYLK3, MYNN, MYO10, MYO15A, MYO15B, MYO18A, MYO18B, MYO19, MYO1A, MYO1B, MYO1C, MYO1D, MYO1E, MYO3A, MYO5A, MYO5B, MYO5C, MYO6, MYO7A, MYO7B, MYO9A, MYO9B,
MYOCD, MYOCOS, MYOF, MYOM1, MYOM2, MYOM3, MYORG, MYOZ1, MYPN, MYPOP, MYRF, MYRIP, MYSM1, MYT1L, MYZAP, MZB1, MZF1, MZT1, MZT2A, MZT2B, N4BP1, N4BP2, N4BP2L1, N4BP2L2, NAA15,
NAA16, NAA20, NAA25, NAA30, NAA35, NAA38, NAA40, NAA50, NAA60, NAA80, NAALAD2, NAALADL2, NAB2, NABP1, NABP2, NACA, NACC1, NACC2, NADK, NADK2, NADSYN1, NAE1, NAF1, NAGA, NAGK,
NAGLU, NAGPA, NAGS, NAIF1, NALF1, NAMPT, NANOS1, NANOS2, NANOS3, NANP, NANS, NAP1L1, NAP1L4, NAPA, NAPB, NAPEPLD, NAPG, NAPRT, NAPSA, NARF, NARS1, NARS2, NASP, NAT1, NAT10,
NAT14, NAT8, NAT9, NAV2, NAV3, NAXD, NAXE, NBAS, NBDY, NBEA, NBEAL1, NBEAL2, NBL1, NBN, NBPF1, NBPF11, NBPF12, NBPF19, NBPF26, NBPF9, NBR1, NCAM2, NCAPD2, NCAPD3, NCAPG,
NCAPG2, NCAPH, NCAPH2, NCBP1, NCBP2, NCBP2AS2, NCBP3, NCCRP1, NCDN, NCEH1, NCF2, NCF4, NCK1, NCK2, NCKAP1, NCKAP5, NCKAP5L, NCKIPSD, NCLN, NCMAP, NCOA1, NCOA2, NCOA3, NCOA4, NCOA5,
NCOA6, NCOA7, NCOR1, NCOR2, NCR3LG1, NCSTN, NDC1, NDC80, NDE1, NDEL1, NDFIP1, NDFIP2, NDNF, NDOR1, NDP, NDRG1, NDRG2, NDRG3, NDRG4, NDST2, NDUFA1, NDUFA10, NDUFA11, NDUFA12, NDUFA13,
NDUFA2, NDUFA3, NDUFA5, NDUFA6, NDUFA7, NDUFA9, NDUFAB1, NDUFAF1, NDUFAF2, NDUFAF3, NDUFAF4, NDUFAF5, NDUFAF6, NDUFAF7, NDUFAF8, NDUFB1, NDUFB10, NDUFB11, NDUFB3, NDUFB4, NDUFB5, NDUFB6, NDUFB7, NDUFB8, NDUFB9,
NDUFC1, NDUFC2, NDUFC2-KCTD14, NDUFS1, NDUFS2, NDUFS3, NDUFS4, NDUFS5, NDUFS6, NDUFS7, NDUFV1, NDUFV2, NDUFV3, NEBL, NECAB3, NECAP1, NECAP2, NECTIN1, NECTIN2, NECTIN3, NECTIN4, NEDD1, NEDD4, NEDD4L, NEDD8,
NEDD8-MDP1, NEDD9, NEGR1, NEIL1, NEIL2, NEIL3, NEK1, NEK10, NEK11, NEK2, NEK3, NEK4, NEK5, NEK6, NEK7, NEK8, NEK9, NELFA, NELFB, NELFCD, NELFE, NEMF, NEMP1, NEMP2, NENF,
NEO1, NES, NET1, NETO1, NEU1, NEU3, NEU4, NEURL1, NEURL2, NEURL3, NEUROD4, NF1, NF2, NFASC, NFAT5, NFATC1, NFATC2, NFATC2IP, NFATC3, NFATC4, NFE2, NFE2L1, NFE2L2, NFIA, NFIB,
NFIC, NFKB1, NFKB2, NFKBIA, NFKBIB, NFKBID, NFKBIE, NFKBIL1, NFKBIZ, NFS1, NFU1, NFX1, NFXL1, NFYA, NFYC, NGDN, NGEF, NGFR, NGLY1, NGRN, NHEJ1, NHERF1, NHERF2, NHLRC1, NHLRC2,
NHLRC3, NHLRC4, NHP2, NHS, NHSL1, NHSL3, NIBAN1, NIBAN2, NIBAN3, NICN1, NICOL1, NID1, NID2, NIF3L1, NIFK, NIM1K, NIN, NINJ1, NINJ2, NINL, NIP7, NIPA1, NIPA2, NIPAL1, NIPAL3,
NIPAL4, NIPBL, NIPSNAP1, NIPSNAP2, NIPSNAP3A, NIPSNAP3B, NISCH, NIT1, NIT2, NKAIN1, NKAIN3, NKAIN4, NKAP, NKAPD1, NKD1, NKIRAS1, NKIRAS2, NKPD1, NKRF, NKTR, NKX2-1, NKX3-1, NKX3-2, NKX6-1, NLE1,
NLGN1, NLK, NLN, NLRC4, NLRC5, NLRP1, NLRP12, NLRP14, NLRX1, NMB, NMD3, NME1, NME2, NME3, NME4, NME6, NME7, NME9, NMI, NMNAT1, NMNAT2, NMRAL1, NMRK1, NMT1, NMT2,
NMU, NMUR1, NNMT, NNT, NOA1, NOAZFP, NOB1, NOC2L, NOC3L, NOC4L, NOCT, NOD1, NOD2, NODAL, NOL10, NOL11, NOL12, NOL3, NOL4L, NOL6, NOL7, NOL8, NOL9, NOLC1, NOM1,
NOMO1, NOMO2, NOMO3, NONO, NOP10, NOP14, NOP16, NOP2, NOP53, NOP56, NOP9, NOPCHAP1, NOS3, NOSIP, NOSTRIN, NOTCH1, NOTCH2, NOTCH2NLA, NOTCH3, NOTUM, NOVA1, NOX5, NOXA1, NOXO1, NPAS1,
NPAS2, NPAS3, NPAT, NPC1, NPC1L1, NPC2, NPDC1, NPEPPS, NPFF, NPFFR2, NPHP1, NPHP3, NPHP4, NPHS1, NPIPB2, NPL, NPLOC4, NPM1, NPM2, NPM3, NPNT, NPPB, NPR1, NPR3, NPRL2,
NPRL3, NPTN, NPTX1, NPTX2, NPTXR, NPW, NPY2R, NQO1, NQO2, NR0B2, NR1D1, NR1D2, NR1H2, NR1H3, NR2C1, NR2C2, NR2C2AP, NR2E3, NR2F1, NR2F2, NR2F6, NR3C1, NR3C2, NR4A1, NR4A2,
NR4A3, NR5A1, NR5A2, NR6A1, NRARP, NRAS, NRBF2, NRBP1, NRDC, NRDE2, NREP, NRF1, NRG3, NRG4, NRIP1, NRIP3, NRK, NRL, NRM, NRN1, NRN1L, NRP1, NRP2, NRSN2, NRTN,
NRXN1, NSA2, NSD2, NSD3, NSDHL, NSFL1C, NSG2, NSL1, NSMAF, NSMCE1, NSMCE2, NSMCE3, NSMCE4A, NSMF, NSRP1, NSUN2, NSUN3, NSUN4, NSUN5, NSUN6, NSUN7, NT5C, NT5C2, NT5C3A, NT5C3B,
NT5DC2, NT5DC3, NT5E, NT5M, NTAN1, NTAQ1, NTF3, NTHL1, NTMT1, NTN1, NTNG1, NTPCR, NTRK1, NUAK1, NUAK2, NUB1, NUBP1, NUBP2, NUBPL, NUCB1, NUCB2, NUCLEOLIN, NUDC, NUDCD1, NUDCD2,
NUDCD3, NUDT1, NUDT13, NUDT16, NUDT17, NUDT18, NUDT19, NUDT2, NUDT21, NUDT22, NUDT3, NUDT4, NUDT4B, NUDT5, NUDT6, NUDT7, NUDT8, NUDT9, NUF2, NUFIP1, NUFIP2, NUMA1, NUMB, NUP107, NUP133,
NUP153, NUP155, NUP160, NUP188, NUP210, NUP214, NUP35, NUP37, NUP42, NUP43, NUP50, NUP54, NUP58, NUP62, NUP62CL, NUP85, NUP88, NUP93, NUP98, NUPR1, NUS1, NUSAP1, NUTF2, NUTM1, NVL,
NWD1, NXF1, NXF3, NXN, NXNL2, NXPE2, NXPE3, NXPH3, NXT1, NXT2, NYAP2, NYNRIN, OAF, OARD1, OAS1, OAS2, OAS3, OASL, OAT, OAZ1, OAZ3, OBI1, OBSL1, OCC1, OCEL1,
OCIAD1, OCIAD2, OCLN, ODAD1, ODAD3, ODAD4, ODAPH, ODC1, ODF2, ODF2L, ODR4, OFCC1, OFD1, OGA, OGDH, OGDHL, OGFOD1, OGFOD2, OGFOD3, OGFR, OGFRL1, OGG1, OGT, OIP5, OLA1,
OLAH, OLFM1, OLFM2, OLFM3, OLFML2B, OLFML3, OMA1, OMG, ONECUT1, ONECUT2, OOEP, OPA1, OPA3, OPHN1, OPN5, OPRL1, OPRM1, OPTN, OR2A14, OR2G6, OR2H1, OR4D11, OR4F17, OR52N2, OR6B3,
OR7A5, OR7G3, OR9A4, ORAI1, ORAI3, ORC1, ORC2, ORC3, ORC4, ORC5, ORC6, ORM1, ORM2, ORMDL1, ORMDL2, ORMDL3, OS9, OSBP, OSBP2, OSBPL10, OSBPL11, OSBPL1A, OSBPL2, OSBPL3, OSBPL6,
OSBPL7, OSBPL8, OSBPL9, OSCAR, OSCP1, OSER1, OSGEP, OSGEPL1, OSGIN1, OSGIN2, OSMR, OSR2, OST4, OSTC, OSTF1, OSTM1, OTOP2, OTOR, OTUB1, OTUD1, OTUD3, OTUD4, OTUD5, OTUD6B, OTUD7A,
OTUD7B, OTULIN, OTULINL, OTX1, OVCA2, OVGP1, OVOL2, OXA1L, OXCT1, OXLD1, OXR1, OXSM, OXSR1, OXTR, P2RX4, P2RX6, P2RY1, P2RY2, P2RY6, P2RY8, P3H1, P3H3, P3H4, P4HA1, P4HA2,
P4HA3, P4HB, P4HTM, PA2G4, PAAF1, PAAT, PABIR1, PABIR2, PABPC1, PABPC1L, PABPC4, PABPC4L, PABPN1, PACC1, PACRG, PACRGL, PACS1, PACS2, PACSIN1, PACSIN2, PACSIN3, PADI1, PADI2, PADI3, PADI4,
PAF1, PAFAH1B2, PAFAH1B3, PAFAH2, PAGR1, PAH, PAICS, PAIP1, PAIP2, PAK1, PAK1IP1, PAK2, PAK4, PAK6, PALB2, PALD1, PALLD, PALM, PALM2AKAP2, PALMD, PALS1, PAM, PAM16, PAN2, PAN3,
PANK1, PANK2, PANK3, PANX1, PAOX, PAPLN, PAPOLA, PAPPA, PAPSS1, PAPSS2, PAQR3, PAQR4, PAQR8, PAQR9, PARD3, PARD6A, PARD6B, PARG, PARK7, PARL, PARN, PARP1, PARP10, PARP11, PARP12,
PARP14, PARP15, PARP16, PARP2, PARP3, PARP4, PARP8, PARP9, PARPBP, PARS2, PARVG, PASK, PATJ, PATL1, PATL2, PATZ1, PAWR, PAX1, PAX6, PAX8, PAX9, PAXBP1, PAXIP1, PAXX, PBDC1,
PBK, PBLD, PBRM1, PBX1, PBX2, PBX4, PBXIP1, PC, PCBD1, PCBD2, PCBP1, PCBP2, PCBP4, PCCA, PCCB, PCDH1, PCDH10, PCDH12, PCDH17, PCDH20, PCDH7, PCDH9, PCDHA12, PCDHA7, PCDHA8,
PCDHAC1, PCDHAC2, PCDHB10, PCDHB14, PCDHB16, PCDHB2, PCDHB4, PCDHB8, PCDHB9, PCDHGA12, PCDHGB1, PCDHGB2, PCDHGB5, PCDHGB7, PCDHGC3, PCED1A, PCED1B, PCF11, PCGF2, PCGF3, PCID2, PCIF1, PCK1, PCK2, PCLAF,
PCLO, PCM1, PCMTD1, PCMTD2, PCNA, PCNP, PCNT, PCNX1, PCNX2, PCNX3, PCNX4, PCOLCE, PCP4, PCP4L1, PCSK1, PCSK4, PCSK5, PCSK7, PCSK9, PCTP, PCYOX1L, PCYT1A, PCYT2, PDAP1, PDCD10,
PDCD11, PDCD2, PDCD2L, PDCD4, PDCD5, PDCD6, PDCD6IP, PDCD7, PDCL, PDCL3, PDE11A, PDE12, PDE1B, PDE1C, PDE2A, PDE3A, PDE3B, PDE4A, PDE4C, PDE4D, PDE5A, PDE6B, PDE6D, PDE7A, PDE7B,
PDE8A, PDE9A, PDF, PDGFB, PDGFC, PDGFD, PDGFRA, PDGFRB, PDHB, PDHX, PDIA4, PDIA5, PDIA6, PDK1, PDK2, PDK3, PDK4, PDLIM1, PDLIM2, PDLIM3, PDLIM4, PDLIM5, PDLIM7, PDP1, PDP2,
PDPK1, PDPR, PDS5A, PDS5B, PDSS1, PDSS2, PDXDC1, PDXK, PDZD11, PDZD2, PDZD7, PDZD8, PDZD9, PDZK1, PDZK1IP1, PEA15, PEAK1, PEAR1, PECR, PEDS1, PEDS1-UBE2V1, PEF1, PEG10, PEG3, PELI1,
PELI2, PELO, PELP1, PEMT, PENK, PER1, PER2, PER3, PERP, PES1, PET100, PEX1, PEX10, PEX11A, PEX11B, PEX11G, PEX12, PEX13, PEX14, PEX16, PEX19, PEX2, PEX26, PEX3, PEX39,
PEX5, PEX5L, PEX6, PEX7, PFAS, PFDN2, PFDN4, PFDN5, PFDN6, PFKFB1, PFKFB2, PFKFB3, PFKFB4, PFKL, PFKM, PFKP, PFN1, PFN2, PFN3, PFN4, PGAM1, PGAM5, PGAP1, PGAP2, PGAP3,
PGAP4, PGAP6, PGBD1, PGBD2, PGBD3, PGBD4, PGBD5, PGCKA1, PGD, PGF, PGGHG, PGGT1B, PGK1, PGLS, PGM1, PGM2, PGM2L1, PGM3, PGP, PGRMC1, PGRMC2, PGS1, PHACTR3, PHACTR4, PHAX,
PHB1, PHB2, PHC1, PHC2, PHC3, PHETA1, PHF1, PHF10, PHF11, PHF12, PHF13, PHF14, PHF19, PHF2, PHF20L1, PHF21A, PHF23, PHF3, PHF5A, PHF6, PHF7, PHF8, PHGDH, PHIP, PHKA1,
PHKA2, PHKB, PHKG2, PHLDA1, PHLDA2, PHLDA3, PHLDB1, PHLDB2, PHLDB3, PHLPP1, PHOSPHO1, PHOSPHO2, PHPT1, PHRF1, PHTF1, PHTF2, PHYH, PHYHIPL, PHYKPL, PI16, PI3, PI4K2A, PI4K2B, PI4KA, PI4KB,
PIAS1, PIAS2, PIAS3, PIAS4, PIBF1, PICALM, PICK1, PIDD1, PIERCE1, PIERCE2, PIEZO2, PIF1, PIGA, PIGB, PIGBOS1, PIGC, PIGF, PIGG, PIGH, PIGK, PIGL, PIGM, PIGN, PIGO, PIGP,
PIGQ, PIGR, PIGS, PIGT, PIGU, PIGV, PIGW, PIGX, PIGY, PIGZ, PIH1D1, PIH1D2, PIK3AP1, PIK3C2A, PIK3C2B, PIK3C3, PIK3CA, PIK3CB, PIK3CD, PIK3CG, PIK3IP1, PIK3R1, PIK3R2, PIK3R3, PIK3R4,
PIKFYVE, PIM1, PIM2, PIM3, PIMREG, PIN1, PIN4, PINK1, PINLYP, PINX1, PIP, PIP4K2A, PIP4K2B, PIP4K2C, PIP4P1, PIP4P2, PIP5K1A, PIP5KL1, PIPOX, PIR, PISD, PITHD1, PITPNA, PITPNB, PITPNC1,
PITPNM1, PITPNM3, PITRM1, PITX1, PITX3, PIWIL2, PIWIL4, PJA1, PJA2, PKD1, PKD1L2, PKD1L3, PKD2, PKD2L2, PKHD1, PKHD1L1, PKIA, PKIB, PKIG, PKLR, PKM, PKMYT1, PKN1, PKN2, PKNOX1,
PKP1, PKP2, PKP3, PKP4, PLA1A, PLA2G12A, PLA2G15, PLA2G2E, PLA2G2F, PLA2G4A, PLA2G4B, PLA2G4C, PLA2G4D, PLA2G4F, PLA2G6, PLA2R1, PLAA, PLAAT2, PLAAT3, PLAAT4, PLAC8, PLAC9, PLAG1, PLAGL1, PLAGL2,
PLAT, PLAU, PLAUR, PLBD1, PLBD2, PLCB1, PLCB2, PLCB4, PLCD1, PLCD3, PLCD4, PLCG1, PLCG2, PLCH1, PLCXD1, PLCXD2, PLD1, PLD2, PLD3, PLEC, PLEK2, PLEKHA1, PLEKHA2, PLEKHA3, PLEKHA4,
PLEKHA5, PLEKHA6, PLEKHA7, PLEKHA8, PLEKHB1, PLEKHB2, PLEKHD1, PLEKHF1, PLEKHF2, PLEKHG1, PLEKHG2, PLEKHG3, PLEKHG4, PLEKHG5, PLEKHG7, PLEKHH1, PLEKHH2, PLEKHH3, PLEKHJ1, PLEKHM1, PLEKHM2, PLEKHM3, PLEKHN1, PLEKHO2, PLEKHS1,
PLGRKT, PLIN2, PLIN3, PLIN4, PLK1, PLK2, PLK3, PLK4, PLLP, PLOD1, PLOD2, PLOD3, PLP2, PLPBP, PLPP1, PLPP3, PLPP5, PLPP6, PLPPR1, PLRG1, PLS1, PLS3, PLSCR1, PLSCR2, PLSCR3,
PLSCR4, PLTP, PLXDC1, PLXDC2, PLXNA1, PLXNA2, PLXNB1, PLXNB2, PLXNC1, PLXND1, PM20D1, PMAIP1, PMEL, PMEPA1, PMF1, PMFBP1, PML, PMM1, PMM2, PMP22, PMPCB, PMS1, PMS2, PMVK, PNCK,
PNISR, PNKD, PNKP, PNLIP, PNMA1, PNMA2, PNMT, PNN, PNO1, PNP, PNPLA2, PNPLA3, PNPLA4, PNPLA7, PNPLA8, PNPO, PNPT1, PNRC1, PNRC2, POC1A, POC1B, POC1B-GALNT4, POC5, PODXL2, POF1B,
POFUT1, POFUT2, POFUT3, POFUT4, POGK, POGLUT1, POGLUT2, POGLUT3, POGZ, POLA1, POLA2, POLB, POLD1, POLD3, POLD4, POLDIP2, POLDIP3, POLE, POLE2, POLE3, POLE4, POLG, POLG2, POLH, POLI,
POLK, POLL, POLM, POLN, POLQ, POLR1A, POLR1B, POLR1C, POLR1D, POLR1E, POLR1F, POLR1G, POLR1H, POLR2A, POLR2B, POLR2C, POLR2D, POLR2E, POLR2F, POLR2G, POLR2H, POLR2I, POLR2J, POLR2J3, POLR2K,
POLR2L, POLR2M, POLR3A, POLR3B, POLR3C, POLR3D, POLR3E, POLR3F, POLR3GL, POLR3H, POLR3K, POLRMT, POM121, POM121C, POM121L2, POMK, POMP, POMT1, POMT2, PON1, PON2, PON3, POP1, POP4, POP5,
POP7, POPDC2, POR, POSTN, POT1, POTEF, POU2AF1, POU2AF3, POU2F1, POU2F2, POU2F3, POU4F1, POU5F1, POU6F1, POU6F2, PPA2, PPAN, PPARA, PPARD, PPARG, PPARGC1A, PPARGC1B, PPAT, PPBP, PPCDC,
PPCS, PPEF1, PPFIA1, PPFIA2, PPFIA3, PPFIBP1, PPFIBP2, PPHLN1, PPIA, PPIB, PPIC, PPID, PPIE, PPIF, PPIG, PPIH, PPIL1, PPIL2, PPIL3, PPIL4, PPIL6, PPIP5K2, PPM1A, PPM1B, PPM1D,
PPM1E, PPM1F, PPM1G, PPM1H, PPM1J, PPM1K, PPM1L, PPM1M, PPM1N, PPME1, PPOX, PPP1CA, PPP1CB, PPP1CC, PPP1R10, PPP1R11, PPP1R12A, PPP1R12B, PPP1R12C, PPP1R13L, PPP1R14B, PPP1R14C, PPP1R15A, PPP1R15B, PPP1R18,
PPP1R1B, PPP1R1C, PPP1R2, PPP1R21, PPP1R26, PPP1R35, PPP1R36, PPP1R37, PPP1R3B, PPP1R3C, PPP1R3D, PPP1R3E, PPP1R3F, PPP1R3G, PPP1R42, PPP1R7, PPP1R8, PPP1R9A, PPP1R9B, PPP2CA, PPP2CB, PPP2R1A, PPP2R1B, PPP2R2A, PPP2R2C,
PPP2R2D, PPP2R3B, PPP2R3C, PPP2R5A, PPP2R5B, PPP2R5C, PPP2R5D, PPP2R5E, PPP3CA, PPP3CB, PPP3CC, PPP3R1, PPP4C, PPP4R1, PPP4R2, PPP4R3A, PPP4R3B, PPP4R4, PPP5C, PPP5D1P, PPP6C, PPP6R1, PPP6R2, PPP6R3, PPRC1,
PPT1, PPT2, PPTC7, PPWD1, PQBP1, PRADC1, PRAF2, PRAG1, PRAME, PRAP1, PRCC, PRCD, PRCP, PRDM1, PRDM10, PRDM11, PRDM15, PRDM2, PRDM4, PRDM8, PRDX1, PRDX3, PRDX5, PRDX6, PREB,
PRELID1, PRELID2, PRELID3B, PREP, PREPL, PREX1, PRH1, PRICKLE1, PRICKLE2, PRICKLE3, PRICKLE4, PRIM1, PRIM2, PRIMPOL, PRKAA1, PRKAA2, PRKAB1, PRKAB2, PRKACA, PRKACB, PRKAG1, PRKAG2, PRKAR1A, PRKAR2A, PRKCA,
PRKCE, PRKCG, PRKCH, PRKCI, PRKCQ, PRKCSH, PRKCZ, PRKD2, PRKD3, PRKDC, PRKN, PRKRA, PRKRIP1, PRLHR, PRLR, PRM3, PRMT1, PRMT2, PRMT2IP, PRMT3, PRMT5, PRMT6, PRMT7, PRMT8, PRMT9,
PRND, PRNP, PRNT, PROCA1, PROCR, PROKR1, PROM1, PROM2, PRORP, PROS1, PROSER1, PROSER2, PROSER3, PROX1, PRP4K, PRPF18, PRPF19, PRPF3, PRPF31, PRPF38A, PRPF38B, PRPF4, PRPF40A, PRPF40B, PRPF6,
PRPF8, PRPH, PRPS1, PRPSAP1, PRPSAP2, PRR11, PRR12, PRR13, PRR14, PRR14L, PRR15, PRR16, PRR27, PRR29, PRR3, PRR34, PRR4, PRR5, PRR5-ARHGAP8, PRR5L, PRR7, PRRC1, PRRC2A, PRRC2B, PRRC2C,
PRRG1, PRRG2, PRRT1, PRRT1B, PRSS12, PRSS16, PRSS21, PRSS22, PRSS23, PRSS27, PRSS3, PRSS35, PRSS36, PRSS48, PRSS51, PRSS56, PRTFDC1, PRTN3, PRUNE1, PRUNE2, PRXL2A, PRXL2B, PRXL2C, PSAP, PSAPL1,
PSAT1, PSCA, PSD, PSD3, PSD4, PSEN1, PSEN2, PSENEN, PSG11, PSG3, PSG4, PSIP1, PSKH1, PSMA1, PSMA2, PSMA3, PSMA4, PSMA5, PSMA6, PSMA7, PSMB1, PSMB10, PSMB2, PSMB3, PSMB4,
PSMB5, PSMB6, PSMB7, PSMB8, PSMB9, PSMC1, PSMC2, PSMC3, PSMC3IP, PSMC4, PSMC5, PSMC6, PSMD1, PSMD10, PSMD11, PSMD12, PSMD13, PSMD14, PSMD2, PSMD3, PSMD4, PSMD5, PSMD6, PSMD7, PSMD8,
PSMD9, PSME1, PSME2, PSME3, PSME3IP1, PSME4, PSMF1, PSMG1, PSMG2, PSMG3, PSMG4, PSORS1C1, PSORS1C2, PSPC1, PSPH, PSRC1, PSTK, PSTPIP1, PTAFR, PTBP1, PTBP2, PTBP3, PTCD1, PTCD2, PTCD3,
PTCH1, PTDSS1, PTDSS2, PTEN, PTER, PTGDS, PTGER3, PTGER4, PTGES, PTGES2, PTGES3, PTGES3L, PTGFR, PTGFRN, PTGR1, PTGR2, PTGR3, PTGS1, PTGS2, PTHLH, PTK2, PTK2B, PTK6, PTK7, PTMA,
PTMS, PTN, PTOV1, PTP4A1, PTP4A2, PTPA, PTPDC1, PTPN1, PTPN11, PTPN12, PTPN13, PTPN14, PTPN18, PTPN21, PTPN22, PTPN23, PTPN3, PTPN4, PTPN6, PTPRA, PTPRB, PTPRE, PTPRF, PTPRG, PTPRH,
PTPRJ, PTPRK, PTPRM, PTPRN, PTPRN2, PTPRR, PTPRS, PTPRZ1, PTRH1, PTRH2, PTRHD1, PTS, PTTG1, PTTG1IP, PUDP, PUF60, PUM1, PUM2, PUM3, PURA, PURB, PURG, PUS1, PUS10, PUS3,
PUS7, PUS7L, PUSL1, PVALB, PWP1, PWP2, PWWP2A, PWWP2B, PWWP3A, PXDC1, PXDNL, PXK, PXMP2, PXMP4, PXN, PXT1, PXYLP1, PYCARD, PYCR1, PYCR2, PYGB, PYGL, PYGO1, PYGO2, PYHIN1,
PYM1, PYROXD1, PYROXD2, PYURF, PYY, QARS1, QKI, QNG1, QPCT, QPCTL, QPRT, QRFP, QRICH1, QRSL1, QSER1, QSOX1, QSOX2, QTGAL, QTMAN, QTRT1, QTRT2, R3HCC1, R3HCC1L, R3HDM1, R3HDM2,
R3HDM4, RAB10, RAB11A, RAB11B, RAB11FIP2, RAB11FIP3, RAB11FIP4, RAB11FIP5, RAB13, RAB14, RAB17, RAB18, RAB19, RAB1A, RAB1B, RAB20, RAB21, RAB24, RAB25, RAB26, RAB27A, RAB27B, RAB28, RAB29, RAB2A,
RAB2B, RAB30, RAB31, RAB32, RAB33B, RAB34, RAB35, RAB37, RAB3A, RAB3B, RAB3C, RAB3D, RAB3GAP1, RAB3GAP2, RAB3IL1, RAB3IP, RAB40C, RAB43, RAB4A, RAB4B, RAB5A, RAB5B, RAB5C, RAB5IF, RAB6A,
RAB7A, RAB7B, RAB8A, RAB8B, RABAC1, RABEP1, RABEP2, RABEPK, RABGAP1, RABGAP1L, RABGEF1, RABGGTA, RABGGTB, RABIF, RABL2A, RABL2B, RABL3, RABL6, RAC1, RAC2, RAC3, RACGAP1, RACK1, RAD1, RAD17,
RAD18, RAD21, RAD23A, RAD23B, RAD50, RAD51, RAD51AP1, RAD51AP2, RAD51B, RAD51C, RAD51D, RAD52, RAD54B, RAD54L, RAD9A, RAD9B, RADIL, RAE1, RAET1G, RAF1, RAG1, RAI1, RAI14, RALA, RALB,
RALBP1, RALGAPA2, RALGAPB, RALGDS, RALGPS1, RALGPS2, RALY, RALYL, RAMAC, RAMP1, RAMP2, RAN, RANBP1, RANBP10, RANBP17, RANBP2, RANBP3, RANBP6, RANBP9, RANGAP1, RAP1A, RAP1B, RAP1GAP, RAP1GAP2, RAP1GDS1,
RAP2A, RAP2B, RAP2C, RAPGEF1, RAPGEF2, RAPGEF3, RAPGEF4, RAPGEF5, RAPGEF6, RAPGEFL1, RAPH1, RARA, RARB, RARG, RARRES1, RARS1, RARS2, RASA1, RASA2, RASAL1, RASAL2, RASD1, RASGEF1A, RASGEF1B, RASGEF1C,
RASGRF1, RASGRF2, RASGRP1, RASGRP3, RASIP1, RASL10A, RASL10B, RASL11A, RASL12, RASSF10, RASSF2, RASSF3, RASSF4, RASSF5, RASSF6, RASSF7, RASSF8, RASSF9, RAVER1, RB1, RB1CC1, RBAK, RBAK-RBAKDN, RBBP4, RBBP5,
RBBP6, RBBP7, RBBP8, RBBP8NL, RBBP9, RBCK1, RBFA, RBFOX2, RBIS, RBKS, RBL1, RBL2, RBM10, RBM11, RBM12, RBM12B, RBM14, RBM15, RBM15B, RBM17, RBM18, RBM19, RBM22, RBM23, RBM24,
RBM25, RBM27, RBM28, RBM3, RBM33, RBM34, RBM38, RBM39, RBM4, RBM41, RBM42, RBM45, RBM47, RBM48, RBM4B, RBM5, RBM6, RBM7, RBM8A, RBMS1, RBMS2, RBMS3, RBMX, RBMX2, RBMXL1,
RBP1, RBP4, RBPJ, RBPJL, RBPMS, RBSN, RBX1, RC3H1, RC3H2, RCAN1, RCAN2, RCAN3, RCBTB1, RCBTB2, RCC1, RCC1L, RCC2, RCCD1, RCE1, RCHY1, RCL1, RCN1, RCN2, RCN3, RCOR1,
RCOR2, RCOR3, RCSD1, RDH10, RDH11, RDH13, RDH14, RDX, RECQL, RECQL4, RECQL5, REEP1, REEP4, REEP5, REEP6, REG4, REL, RELA, RELCH, RELL1, RELL2, RELN, RELT, REN, REP15,
REPIN1, REPS1, REPS2, RER1, RERE, RERGL, RESF1, RESP18, REST, RETREG1, RETREG2, RETREG3, RETSAT, REV1, REV3L, REX1BD, REXO1, REXO2, REXO4, REXO5, RFC1, RFC2, RFC3, RFC4, RFC5,
RFESD, RFFL, RFK, RFLNA, RFNG, RFPL2, RFT1, RFWD3, RFX1, RFX2, RFX3, RFX5, RFX7, RFXANK, RGL1, RGL2, RGL3, RGMB, RGN, RGP1, RGPD8, RGS1, RGS10, RGS12, RGS14,
RGS16, RGS17, RGS19, RGS2, RGS20, RGS22, RGS3, RGS4, RGS5, RGS7, RGS9, RGS9BP, RGSL1, RHAG, RHBDD1, RHBDD2, RHBDD3, RHBDF1, RHBDF2, RHBDL2, RHBG, RHCE, RHEB, RHEBL1, RHEX,
RHNO1, RHOA, RHOB, RHOBTB2, RHOBTB3, RHOC, RHOD, RHOF, RHOG, RHOJ, RHOQ, RHOT1, RHOT2, RHOU, RHOV, RHPN1, RIBC1, RIBC2, RIC1, RIC8A, RIC8B, RIDA, RIF1, RIGI, RIIAD1,
RILP, RILPL1, RILPL2, RIMKLB, RIMOC1, RIMS3, RIN1, RIN2, RIN3, RING1, RINL, RINT1, RIOK1, RIOK2, RIOK3, RIOX1, RIOX2, RIPK1, RIPK2, RIPK3, RIPK4, RIPOR1, RIT1, RITA1, RLF,
RLIG1, RLIM, RMC1, RMDN1, RMDN2, RMDN3, RMI1, RMI2, RMND1, RMND5A, RMND5B, RMP64, RNASE11, RNASE13, RNASE4, RNASE6, RNASEH1, RNASEH2A, RNASEH2B, RNASEH2C, RNASEK, RNASEK-C17orf49, RNASEL, RNASET2, RND1,
RND2, RND3, RNF10, RNF103, RNF11, RNF111, RNF113A, RNF114, RNF115, RNF121, RNF122, RNF123, RNF125, RNF126, RNF128, RNF13, RNF130, RNF135, RNF138, RNF139, RNF14, RNF141, RNF144B, RNF145, RNF146,
RNF149, RNF150, RNF151, RNF157, RNF166, RNF167, RNF168, RNF169, RNF17, RNF180, RNF181, RNF182, RNF183, RNF185, RNF186, RNF187, RNF19A, RNF19B, RNF2, RNF20, RNF207, RNF212B, RNF213, RNF214, RNF215,
RNF216, RNF217, RNF220, RNF222, RNF223, RNF224, RNF225, RNF24, RNF25, RNF31, RNF34, RNF38, RNF39, RNF4, RNF40, RNF41, RNF43, RNF44, RNF5, RNF6, RNF7, RNF8, RNFT1, RNFT2, RNGTT,
RNH1, RNLS, RNMT, RNPC3, RNPEP, RNPEPL1, RNPS1, RO60, ROBO3, ROBO4, ROCK1, ROCK2, ROGDI, ROM1, ROMO1, ROPN1L, ROR1, RORA, RORB, ROS1, RP2, RP9, RPA1, RPA2, RPA3,
RPAIN, RPAP1, RPAP2, RPAP3, RPE, RPE65, RPEL1, RPF1, RPF2, RPGR, RPGRIP1, RPGRIP1L, RPH3A, RPH3AL, RPIA, RPL10, RPL10A, RPL11, RPL12, RPL13, RPL13A, RPL14, RPL15, RPL17, RPL17-C18orf32,
RPL18, RPL18A, RPL19, RPL21, RPL22, RPL22L1, RPL23, RPL23A, RPL24, RPL26, RPL26L1, RPL27, RPL27A, RPL28, RPL29, RPL3, RPL30, RPL31, RPL32, RPL34, RPL35, RPL35A, RPL36, RPL36A, RPL36A-HNRNPH2,
RPL36AL, RPL37, RPL37A, RPL38, RPL39, RPL39L, RPL4, RPL41, RPL5, RPL6, RPL7, RPL7A, RPL7L1, RPL8, RPL9, RPLP0, RPLP1, RPLP2, RPN1, RPN2, RPP14, RPP21, RPP25, RPP25L, RPP30,
RPP38, RPP40, RPRD1A, RPRD1B, RPRD2, RPRM, RPS10, RPS10-NUDT3, RPS11, RPS12, RPS13, RPS14, RPS15, RPS15A, RPS16, RPS17, RPS18, RPS19, RPS19BP1, RPS2, RPS20, RPS21, RPS23, RPS24, RPS25,
RPS26, RPS27, RPS27A, RPS27L, RPS28, RPS29, RPS3, RPS3A, RPS4X, RPS4Y1, RPS5, RPS6, RPS6KA1, RPS6KA2, RPS6KA3, RPS6KA5, RPS6KB2, RPS6KC1, RPS6KL1, RPS7, RPS8, RPS9, RPSA, RPTOR, RPUSD1,
RPUSD2, RPUSD3, RPUSD4, RRAD, RRAGA, RRAGB, RRAGC, RRAS, RRAS2, RRBP1, RREB1, RRM1, RRM2, RRM2B, RRN3, RRP1, RRP12, RRP15, RRP1B, RRP36, RRP7A, RRP8, RRP9, RRS1, RSAD1,
RSBN1, RSBN1L, RSF1, RSL1D1, RSL24D1, RSPH1, RSPH14, RSPH3, RSPH4A, RSPRY1, RSRC1, RSRC2, RSRP1, RSU1, RTBDN, RTCA, RTEL1, RTEL1-TNFRSF6B, RTF2, RTKN, RTKN2, RTL10, RTL8B, RTN2, RTN4,
RTN4IP1, RTN4RL1, RTP4, RTRAF, RTTN, RUBCN, RUFY1, RUFY3, RUFY4, RUMY1, RUNDC1, RUNDC3A, RUNDC3B, RUNX1, RUSC1, RUSC2, RUSF1, RUVBL1, RUVBL2, RWDD2A, RWDD2B, RWDD3, RWDD4, RXFP1, RXFP3,
RXFP4, RXRB, RXYLT1, RYBP, RYK, RYR2, RYR3, S100A1, S100A10, S100A11, S100A13, S100A14, S100A16, S100A2, S100A4, S100A5, S100A6, S100A9, S100P, S100PBP, S100Z, S1PR3, SAA1, SAA2, SAA2-SAA4,
SAA4, SAAL1, SAC3D1, SACK1A, SACK1B, SACK1D, SACK1E, SACK1G, SACK1H, SACM1L, SACS, SAE1, SAFB, SAFB2, SAGE1, SAMD10, SAMD11, SAMD13, SAMD14, SAMD3, SAMD4A, SAMD4B, SAMD8, SAMD9, SAMD9L,
SAMHD1, SAMM50, SAMSN1, SAMTOR, SANBR, SAP130, SAP18, SAP30, SAP30BP, SAP30L, SAPCD1, SAPCD2, SAR1A, SAR1B, SARAF, SARDH, SARM1, SARNP, SARS1, SARS2, SART1, SART3, SASH1, SASH3, SASS6,
SAT1, SAT2, SATB1, SATB2, SATL1, SAV1, SAXO1, SAXO4, SAXO5, SAXO6, SAYSD1, SBDS, SBF1, SBF2, SBK3, SBNO1, SBNO2, SC5D, SCAF1, SCAF11, SCAF8, SCAMP1, SCAMP2, SCAMP3, SCAMP4,
SCAMP5, SCAND1, SCAND3, SCAP, SCAPER, SCARA3, SCARB1, SCARB2, SCARF1, SCD, SCD5, SCEL, SCFD1, SCFD2, SCG2, SCG3, SCG5, SCGB1A1, SCGB2A1, SCGB2B2, SCGB3A1, SCGN, SCLT1, SCLY, SCMH1,
SCML2, SCN2A, SCN3A, SCN4A, SCN4B, SCN5A, SCN9A, SCNM1, SCNN1A, SCNN1D, SCNN1G, SCO1, SCO2, SCOC, SCP2, SCPEP1, SCRIB, SCRN2, SCRN3, SCRT1, SCUBE2, SCYGR10, SCYGR2, SCYGR6, SCYL2,
SCYL3, SDAD1, SDC1, SDC2, SDC3, SDC4, SDCBP, SDCBP2, SDCCAG8, SDE2, SDF2, SDF2L1, SDHAF1, SDHAF2, SDHAF3, SDHAF4, SDHB, SDHC, SDHD, SDK1, SDK2, SDR16C5, SDR39U1, SDR42E1, SDR9C7,
SDS, SDSL, SEC11A, SEC13, SEC14L1, SEC14L2, SEC14L5, SEC16B, SEC22A, SEC22B, SEC22C, SEC23A, SEC23B, SEC23IP, SEC24A, SEC24B, SEC24C, SEC24D, SEC31A, SEC31B, SEC61A1, SEC61A2, SEC61B, SEC61G, SEC62,
SEC63, SECISBP2, SECISBP2L, SECTM1, SEH1L, SEL1L, SEL1L3, SELENBP1, SELENOF, SELENOH, SELENOI, SELENOK, SELENOM, SELENOP, SELENOT, SELENOW, SELL, SELP, SELPLG, SEM1, SEMA3A, SEMA3B, SEMA3C, SEMA3D, SEMA3G,
SEMA4A, SEMA4B, SEMA4C, SEMA4D, SEMA4F, SEMA4G, SEMA5B, SEMA6A, SEMA6B, SEMA6C, SEMA7A, SEMG2, SENP1, SENP2, SENP5, SENP6, SENP7, SENP8, SEPHS1, SEPHS2, SEPSECS, SEPTIN1, SEPTIN10, SEPTIN11, SEPTIN2,
SEPTIN4, SEPTIN6, SEPTIN7, SEPTIN8, SEPTIN9, SERAC1, SERBP1, SERF2, SERGEF, SERINC1, SERINC3, SERINC4, SERINC5, SERP1, SERPINA1, SERPINA11, SERPINA12, SERPINA3, SERPINA4, SERPINA5, SERPINA6, SERPINA7, SERPINB1, SERPINB11, SERPINB13,
SERPINB6, SERPINB7, SERPINB8, SERPINE1, SERPINE2, SERPINH1, SERPINI1, SERTAD1, SERTAD2, SERTAD3, SERTAD4, SESN1, SESN2, SESTD1, SET, SETD1A, SETD1B, SETD2, SETD3, SETD4, SETD5, SETD6, SETD7, SETD9, SETDB1,
SETDB2, SETMAR, SETX, SEZ6, SEZ6L2, SF1, SF3A1, SF3A2, SF3A3, SF3B1, SF3B2, SF3B3, SF3B4, SF3B5, SF3B6, SFI1, SFMBT1, SFN, SFPQ, SFR1, SFRP4, SFSWAP, SFT2D1, SFT2D2, SFT2D3,
SFTA2, SFTA3, SFTPA2, SFTPC, SFTPD, SFXN1, SFXN2, SFXN3, SFXN4, SFXN5, SGCB, SGCE, SGCZ, SGF29, SGIP1, SGK1, SGK2, SGK3, SGMS1, SGMS2, SGO1, SGO2, SGPL1, SGPP1, SGPP2,
SGSM1, SGSM2, SGSM3, SGTA, SGTB, SH2B1, SH2B2, SH2B3, SH2D1B, SH2D2A, SH2D3A, SH2D3C, SH2D4A, SH2D4B, SH2D5, SH2D6, SH2D7, SH3BGR, SH3BGRL, SH3BGRL2, SH3BGRL3, SH3BP1, SH3BP2, SH3BP4, SH3BP5,
SH3BP5L, SH3D19, SH3GL1, SH3GL3, SH3GLB1, SH3GLB2, SH3KBP1, SH3PXD2A, SH3PXD2B, SH3RF1, SH3RF2, SH3TC1, SH3TC2, SH3YL1, SHANK2, SHARPIN, SHB, SHBG, SHC1, SHC3, SHC4, SHCBP1, SHF, SHFL, SHH,
SHISA2, SHISA4, SHISA5, SHKBP1, SHLD1, SHLD2, SHLD3, SHMT1, SHMT2, SHOC1, SHOC2, SHPK, SHPRH, SHQ1, SHROOM1, SHROOM2, SHROOM3, SHROOM4, SHTN1, SI, SIAE, SIAH1, SIAH2, SIDT1, SIDT2,
SIGIRR, SIGLEC15, SIGLECL1, SIGMAR1, SIK2, SIK3, SIKE1, SIL1, SIN3A, SIN3B, SINHCAF, SIPA1, SIPA1L1, SIPA1L2, SIPA1L3, SIRAL1, SIRAL2, SIRPA, SIRPB1, SIRPB2, SIRT1, SIRT2, SIRT3, SIRT4, SIRT5,
SIRT6, SIRT7, SIVA1, SIX1, SIX2, SIX4, SIX5, SKA1, SKA2, SKA3, SKAP2, SKI, SKIC2, SKIC3, SKIC8, SKIDA1, SKIL, SKP1, SKP2, SLAIN2, SLAMF8, SLBP, SLC10A1, SLC10A7, SLC11A1,
SLC11A2, SLC12A1, SLC12A2, SLC12A4, SLC12A6, SLC12A8, SLC12A9, SLC13A3, SLC13A5, SLC14A1, SLC15A2, SLC15A3, SLC15A4, SLC16A1, SLC16A12, SLC16A13, SLC16A14, SLC16A2, SLC16A3, SLC16A4, SLC16A5, SLC16A6, SLC16A7, SLC17A1, SLC17A2,
SLC17A3, SLC17A5, SLC17A6, SLC17A7, SLC17A9, SLC18A2, SLC18B1, SLC19A1, SLC19A2, SLC19A3, SLC1A1, SLC1A3, SLC1A4, SLC1A5, SLC1A6, SLC1A7, SLC20A1, SLC20A2, SLC22A10, SLC22A11, SLC22A15, SLC22A23, SLC22A25, SLC22A31, SLC22A4

Transcription factor: ELF3 (E74 like ETS transcription factor 3)
